Relations of Homo sapiens BAG2 in curated interaction databases, through Pathway Commons

BAG2 interacts with AAK1 (BioGRID) [PMID 33961781]; AAR2 (BioGRID) [PMID 28515276]; AARSD1 (IntAct) [PMID 25036637]; ABL2 (BioGRID) [PMID 33961781]; ACO2 (BioGRID) [PMID 27684187]; ADNP (BioGRID) [PMID 33961781]; AHNAK (BioGRID) [PMID 22863883]; AHSA2P (IntAct) [PMID 25036637]; AICDA (IntAct) [PMID 22085931]; AKAP1 (BioGRID) [PMID 33961781]; AKT1 (IntAct/BioGRID) [PMID 31980649]; AMBRA1 (BioGRID) [PMID 25499913, 30166453]; AMOT (BioGRID) [PMID 33961781]; ANAPC5 (BioGRID) [PMID 33961781]; ANKHD1 (BioGRID) [PMID 33961781]; ANLN (BioGRID) [PMID 31586073, 33961781]; AP5Z1 (BioGRID) [PMID 33961781]; ARAF (IntAct/BioGRID) [PMID 25852190, 29777862, 31980649]; ARFGAP2 (BioGRID) [PMID 33961781]; ARFIP1 (BioGRID) [PMID 33961781]; ARHGAP17 (BioGRID) [PMID 33961781]; ARHGAP18 (BioGRID) [PMID 35271311]; ARHGAP21 (BioGRID) [PMID 33961781]; ARHGAP35 (BioGRID) [PMID 33961781]; ARHGEF10 (BioGRID) [PMID 33961781].
BAG2 interacts with ARMC1 (BioGRID) [PMID 33961781]; ARNT (BioGRID) [PMID 33961781]; ASCC3 (BioGRID) [PMID 33961781]; ASXL1 (BioGRID) [PMID 32683582]; ATXN1 (IntAct/BioGRID) [PMID 25959826, 32814053]; ATXN3 (BioGRID) [PMID 30455355]; AURKB (BioGRID) [PMID 31586073]; AXL (IntAct/BioGRID) [PMID 31980649]; B3GNT2 (BioGRID) [PMID 33961781]; BAG3 (BioGRID) [PMID 23824909]; BAG5 (BioGRID) [PMID 32850835]; BAP1 (BioGRID) [PMID 35446349]; BCAS2 (BioGRID) [PMID 33961781]; BCL3 (BioGRID) [PMID 20547759]; BCOR (BioGRID) [PMID 33961781]; BCORL1 (BioGRID) [PMID 33961781]; BLTP2 (BioGRID) [PMID 33961781]; BMI1 (IntAct/BioGRID) [PMID 34316702]; BOD1L1 (BioGRID) [PMID 33961781]; BORCS6 (BioGRID) [PMID 34079125]; BPTF (BioGRID) [PMID 33961781]; BRD1 (BioGRID) [PMID 31753913]; BRD2 (BioGRID) [PMID 31753913, 33961781]; BRD3 (BioGRID) [PMID 33961781]; BRD4 (BioGRID) [PMID 31239290, 33961781].
BAG2 interacts with BRD8 (BioGRID) [PMID 31753913]; BRPF3 (BioGRID) [PMID 31753913]; BRWD3 (BioGRID) [PMID 31753913]; BTF3 (BioGRID) [PMID 33644029]; BTRC (BioGRID) [PMID 25900982, 36199071]; BUB1 (BioGRID) [PMID 33961781]; BUB1B (IntAct/BioGRID) [PMID 25852190, 33961781]; C15orf39 (BioGRID) [PMID 33961781]; C1orf52 (BioGRID) [PMID 33961781]; C3orf38 (BioGRID) [PMID 33961781]; CACYBP (IntAct) [PMID 25036637]; CAMK2A (IntAct/BioGRID) [PMID 31980649]; CAPZB (BioGRID) [PMID 35271311]; CAV1 (IntAct/BioGRID) [PMID 31980649]; CBL (BioGRID) [PMID 33961781]; CCAR2 (IntAct/BioGRID) [PMID 22365833]; CCDC117 (BioGRID) [PMID 33961781]; CCND1 (BioGRID) [PMID 21654808]; CCNF (BioGRID) [PMID 33729478, 36114006]; CCZ1 (BioGRID) [PMID 33961781]; CCZ1B (BioGRID) [PMID 33961781]; CDC34 (BioGRID) [PMID 29564676]; CDC5L (BioGRID) [PMID 33961781]; CEP170 (IntAct/BioGRID) [PMID 33961781, 35709258]; CEP170P1 (IntAct/BioGRID) [PMID 26496610].
BAG2 interacts with CFAP298 (BioGRID) [PMID 33961781]; CFTR (IntAct/BioGRID) [PMID 17110338, 26618866, 36012204]; CHD4 (BioGRID) [PMID 28977666]; CHD5 (BioGRID) [PMID 33961781]; CHMP4B (BioGRID) [PMID 31586073]; CHMP4C (BioGRID) [PMID 31586073]; CIC (BioGRID) [PMID 29844126]; CIT (BioGRID) [PMID 31586073]; CIZ1 (BioGRID) [PMID 33961781]; CKAP2 (BioGRID) [PMID 33961781]; CKAP5 (BioGRID) [PMID 33961781]; CLCN2 (IntAct) [PMID 25036637]; CLTA (BioGRID) [PMID 35271311]; CLTC (BioGRID) [PMID 33961781]; CLUAP1 (BioGRID) [PMID 29615496]; CNOT3 (BioGRID) [PMID 33961781]; CPSF3 (IntAct/BioGRID) [PMID 24981860]; CRBN (BioGRID) [PMID 26990986]; CREBBP (BioGRID) [PMID 33961781]; CRY2 (BioGRID) [PMID 25756610]; CSDE1 (BioGRID) [PMID 33961781]; CSTF2T (BioGRID) [PMID 33961781]; CSTF3 (BioGRID) [PMID 33961781]; CTBP1 (IntAct) [PMID 31041561]; CTSB (BioGRID) [PMID 34709727].
BAG2 interacts with CTSL (BioGRID) [PMID 34709727]; CTSS (BioGRID) [PMID 34709727]; CUL3 (IntAct/BioGRID) [PMID 21145461, 35563538]; CUL7 (BioGRID) [PMID 24711643]; CWF19L1 (BioGRID) [PMID 33961781]; CXXC1 (BioGRID) [PMID 33961781]; CYLD (BioGRID) [PMID 27591049]; DAPK1 (IntAct/BioGRID) [PMID 25852190, 29513927]; DARS1 (IntAct) [PMID 18457437]; DBNL (BioGRID) [PMID 33961781]; DCAF10 (BioGRID) [PMID 33961781]; DCAF8 (BioGRID) [PMID 32703400]; DDX39B (BioGRID) [PMID 27684187]; DDX60 (IntAct/BioGRID) [PMID 30833792]; DET1 (IntAct) [PMID 25036637]; DHX35 (BioGRID) [PMID 33961781]; DHX9 (IntAct) [PMID 18457437]; DISC1 (IntAct/BioGRID) [PMID 32296183]; DLD (IntAct/BioGRID) [PMID 29128334]; DLGAP5 (BioGRID) [PMID 33961781]; DLST (IntAct/BioGRID) [PMID 29128334]; DNAH2 (BioGRID) [PMID 33961781]; DNAJA1 (BioGRID) [PMID 33957083]; DNAJA2 (BioGRID) [PMID 33957083]; DNAJA4 (BioGRID) [PMID 33957083].
BAG2 interacts with DNAJB1 (IntAct/BioGRID) [PMID 25036637, 33957083, 35271311]; DNAJB11 (BioGRID) [PMID 33957083]; DNAJB12 (BioGRID) [PMID 33957083]; DNAJB14 (BioGRID) [PMID 33957083]; DNAJB2 (BioGRID) [PMID 33957083]; DNAJB4 (BioGRID) [PMID 33957083, 33961781]; DNAJB5 (BioGRID) [PMID 33957083]; DNAJB6 (IntAct/BioGRID) [PMID 25036637, 33957083, 35271311]; DNAJB7 (BioGRID) [PMID 33957083]; DNAJB8 (BioGRID) [PMID 33957083]; DNAJC11 (BioGRID) [PMID 33957083]; DNAJC13 (BioGRID) [PMID 33961781]; DNAJC16 (BioGRID) [PMID 33957083]; DNAJC18 (BioGRID) [PMID 33957083]; DNAJC5 (BioGRID) [PMID 33957083]; DNAJC5B (BioGRID) [PMID 33957083]; DNAJC6 (IntAct/BioGRID) [PMID 22365833]; DNAJC7 (IntAct/BioGRID) [PMID 25036637, 26496610, 33957083, 33961781, 35271311]; DOCK5 (BioGRID) [PMID 33961781]; DOCK7 (BioGRID) [PMID 33961781]; DOT1L (BioGRID) [PMID 35850772]; DPH1 (BioGRID) [PMID 33961781]; DPH2 (BioGRID) [PMID 33961781]; DPP4 (BioGRID) [PMID 34709727]; E2F4 (BioGRID) [PMID 35253629].
BAG2 interacts with ECT2 (BioGRID) [PMID 31586073]; EDC4 (BioGRID) [PMID 33961781]; EDRF1 (BioGRID) [PMID 33961781]; EEF1AKMT3 (BioGRID) [PMID 23349634]; EFTUD2 (BioGRID) [PMID 28515276]; EGFR (BioGRID) [PMID 23956138]; EHD4 (IntAct/BioGRID) [PMID 30833792]; EIF2A (BioGRID) [PMID 33961781]; EIF2AK4 (IntAct) [PMID 25036637]; EIF4E2 (BioGRID) [PMID 33961781]; EIF4ENIF1 (BioGRID) [PMID 33961781]; EIF4G2 (BioGRID) [PMID 33961781]; EIF4G3 (BioGRID) [PMID 33961781]; ELAC2 (BioGRID) [PMID 33961781]; ELK1 (IntAct/BioGRID) [PMID 31980649]; EML4 (BioGRID) [PMID 33961781]; ENAH (BioGRID) [PMID 33961781]; ENDOG (BioGRID) [PMID 33961781]; EP300 (BioGRID) [PMID 33961781]; EPAS1 (BioGRID) [PMID 23275444]; EPN1 (BioGRID) [PMID 33961781]; EPRS1 (IntAct) [PMID 18457437]; ERCC8 (BioGRID) [PMID 29531219]; ESPL1 (BioGRID) [PMID 33961781]; ESRP2 (BioGRID) [PMID 33961781].
BAG2 interacts with ESS2 (BioGRID) [PMID 33961781]; EVC2 (IntAct/BioGRID) [PMID 26638075]; EXPH5 (BioGRID) [PMID 33961781]; EYA3 (BioGRID) [PMID 33961781]; FAM91A1 (BioGRID) [PMID 33961781]; FANCD2 (BioGRID) [PMID 31180492]; FAS (BioGRID) [PMID 34917906]; FBXO7 (BioGRID) [PMID 33291077]; FBXW5 (BioGRID) [PMID 33961781]; FGFR1 (IntAct/BioGRID) [PMID 31980649]; FGR (IntAct/BioGRID) [PMID 31980649]; FKBP15 (BioGRID) [PMID 33961781]; FKBPL (IntAct) [PMID 25036637]; FLT4 (IntAct/BioGRID) [PMID 35384245]; FLYWCH2 (BioGRID) [PMID 33961781]; FN1 (IntAct/BioGRID) [PMID 19738201]; FNBP4 (BioGRID) [PMID 33961781]; FOXA1 (BioGRID) [PMID 30572598]; FOXC1 (BioGRID) [PMID 33961781]; FOXK1 (BioGRID) [PMID 33961781]; FOXO1 (BioGRID) [PMID 36964488]; FZR1 (BioGRID) [PMID 33306668]; GAK (BioGRID) [PMID 33961781]; GAPVD1 (BioGRID) [PMID 33961781]; GMNN (BioGRID) [PMID 33961781].
BAG2 interacts with GRB10 (IntAct/BioGRID) [PMID 31980649]; GREB1 (BioGRID) [PMID 33961781]; GTF2F1 (BioGRID) [PMID 33961781]; GTF3C2 (BioGRID) [PMID 33961781]; H2BC18 (IntAct/BioGRID) [PMID 30021884]; H4C1 (BioGRID) [PMID 30804502]; H4C11 (BioGRID) [PMID 30804502]; H4C12 (BioGRID) [PMID 30804502]; H4C13 (BioGRID) [PMID 30804502]; H4C14 (BioGRID) [PMID 30804502]; H4C15 (BioGRID) [PMID 30804502]; H4C16 (BioGRID) [PMID 30804502]; H4C2 (BioGRID) [PMID 30804502]; H4C3 (BioGRID) [PMID 30804502]; H4C4 (BioGRID) [PMID 30804502]; H4C5 (BioGRID) [PMID 30804502]; H4C6 (BioGRID) [PMID 30804502]; H4C8 (BioGRID) [PMID 30804502]; H4C9 (BioGRID) [PMID 30804502]; HAUS3 (BioGRID) [PMID 33961781]; HAUS5 (BioGRID) [PMID 33961781]; HCK (IntAct/BioGRID) [PMID 31980649]; HDAC1 (IntAct/BioGRID) [PMID 31980649]; HDAC11 (IntAct/BioGRID) [PMID 23752268]; HDAC3 (BioGRID) [PMID 33961781].
BAG2 interacts with HDAC4 (BioGRID) [PMID 27684187]; HDAC5 (BioGRID) [PMID 21081666]; HDLBP (BioGRID) [PMID 33961781]; HGS (BioGRID) [PMID 33961781]; HIF1A (BioGRID) [PMID 27320910]; HIRA (BioGRID) [PMID 33961781]; HJURP (BioGRID) [PMID 33961781]; HMCES (BioGRID) [PMID 33961781]; HNRNPA1 (IntAct) [PMID 18457437]; HNRNPA2B1 (BioGRID) [PMID 35271311]; HNRNPM (IntAct) [PMID 18457437]; HNRNPU (IntAct) [PMID 18457437]; HPS5 (BioGRID) [PMID 33961781]; HPSE (IntAct/BioGRID) [PMID 30833792]; HSF1 (BioGRID) [PMID 33961781]; HSF2 (IntAct/BioGRID) [PMID 25036637, 33961781]; HSP90AA1 (IntAct/BioGRID) [PMID 19875381]; HSPA1A (IntAct/BioGRID/HPRD) [PMID 9873016, 18457437, 28042827, 30021884, 32687490, 33961781]; HSPA1B (IntAct/BioGRID/HPRD) [PMID 9873016, 18457437, 28042827, 30021884, 32687490, 33961781]; HSPA2 (BioGRID) [PMID 33961781]; HSPA4 (BioGRID) [PMID 16169850, 27187154, 35271311]; HSPA5 (IntAct/BioGRID) [PMID 26496610]; HSPA7 (BioGRID) [PMID 28042827, 30021884, 32687490, 33961781]; HSPA8 (IntAct/BioGRID/HPRD) [PMID 9873016, 16207813, 18457437, 22365833, 25036637, 26344197 and 5 more]; HSPB1 (BioGRID) [PMID 30669930].
BAG2 interacts with HTRA2 (IntAct/BioGRID) [PMID 31617661]; HTT (IntAct/BioGRID) [PMID 25959826]; IARS1 (IntAct) [PMID 18457437]; IFITM1 (BioGRID) [PMID 34709727]; IFITM3 (BioGRID) [PMID 34709727]; IFT122 (BioGRID) [PMID 33961781]; IFT56 (BioGRID) [PMID 33961781]; IKBKE (IntAct) [PMID 25036637]; ILF3 (IntAct) [PMID 18457437]; ILK (IntAct/BioGRID) [PMID 25852190]; ILRUN (BioGRID) [PMID 33961781]; IMPDH2 (BioGRID) [PMID 34079125]; INTS11 (IntAct/BioGRID) [PMID 24981860]; INTS14 (BioGRID) [PMID 33961781]; IRAK1 (IntAct/BioGRID) [PMID 25852190]; IRF2BP1 (BioGRID) [PMID 33961781]; IRF2BP2 (BioGRID) [PMID 33961781]; IRF2BPL (BioGRID) [PMID 33961781]; ISG15 (BioGRID) [PMID 34599178]; ITFG1 (BioGRID) [PMID 25437307]; JAK3 (IntAct/BioGRID) [PMID 25852190]; KATNIP (IntAct) [PMID 26714646]; KCNH2 (BioGRID) [PMID 17569659]; KCNJ11 (IntAct) [PMID 25036637]; KCTD3 (BioGRID) [PMID 33961781].
BAG2 interacts with KDM3B (BioGRID) [PMID 33961781]; KDM4B (IntAct/BioGRID) [PMID 24981860]; KDM6A (BioGRID) [PMID 33961781]; KIAA0753 (IntAct/BioGRID) [PMID 26638075]; KIAA1671 (BioGRID) [PMID 33961781]; KIF11 (BioGRID) [PMID 33961781]; KIF13B (IntAct/BioGRID) [PMID 30021884]; KIF14 (BioGRID) [PMID 31586073]; KIF16B (BioGRID) [PMID 33961781]; KIF20A (BioGRID) [PMID 31586073]; KIF23 (BioGRID) [PMID 31586073]; KISS1R (IntAct) [PMID 18772143]; KLC2 (BioGRID) [PMID 33961781]; KNL1 (BioGRID) [PMID 33961781]; KRAS (BioGRID) [PMID 27684187]; LAMB3 (IntAct/BioGRID) [PMID 26496610]; LARP7 (BioGRID) [PMID 26725010]; LATS2 (BioGRID) [PMID 24255178]; LCK (IntAct/BioGRID) [PMID 31980649]; LGALS3BP (BioGRID) [PMID 23443559]; LIG1 (BioGRID) [PMID 33961781]; LIMD1 (BioGRID) [PMID 33961781]; LIMK2 (IntAct/BioGRID) [PMID 25852190]; LLGL1 (BioGRID) [PMID 33961781]; LMAN1 (BioGRID) [PMID 34079125].
BAG2 interacts with LMBR1L (BioGRID) [PMID 31073040]; LRRC40 (BioGRID) [PMID 33961781]; LRRK1 (IntAct/BioGRID) [PMID 24947832, 29513927]; LRRK2 (IntAct/BioGRID) [PMID 24510904, 29513927]; LRWD1 (BioGRID) [PMID 33961781]; LSS (BioGRID) [PMID 33961781]; LUZP1 (BioGRID) [PMID 33961781]; MAP1B (BioGRID) [PMID 35777956]; MAP2K2 (IntAct/BioGRID) [PMID 31980649, 33961781]; MAP2K5 (IntAct/BioGRID) [PMID 31980649]; MAP3K1 (IntAct) [PMID 14743216]; MAP3K14 (IntAct/BioGRID) [PMID 14743216, 31980649]; MAP3K3 (IntAct) [PMID 14743216]; MAP3K7 (BioGRID) [PMID 33961781]; MAPK6 (IntAct/BioGRID) [PMID 26972000]; MAPK7 (IntAct/BioGRID) [PMID 31980649]; MAPKAPK2 (HPRD) [PMID 15271996]; MAPRE1 (BioGRID) [PMID 35271311]; MAPRE2 (BioGRID) [PMID 33961781]; MAPT (BioGRID) [PMID 33961781]; MARCHF3 (BioGRID) [PMID 32614325]; MARCHF4 (BioGRID) [PMID 32614325]; MARCHF7 (BioGRID) [PMID 33961781]; MAVS (BioGRID) [PMID 33961781]; MBNL1 (BioGRID) [PMID 33961781].
BAG2 interacts with MBNL3 (BioGRID) [PMID 33961781]; MCM2 (BioGRID) [PMID 25963833]; MCM5 (IntAct) [PMID 25036637]; MDC1 (BioGRID) [PMID 33961781]; MECOM (BioGRID) [PMID 30462309]; MED12 (BioGRID) [PMID 27684187]; MED16 (BioGRID) [PMID 33961781]; MED19 (IntAct) [PMID 15175163]; MED29 (IntAct) [PMID 15175163]; MED9 (IntAct) [PMID 15175163]; MEF2D (BioGRID) [PMID 33961781]; MEN1 (BioGRID) [PMID 23508102, 35850772]; METTL14 (IntAct/BioGRID) [PMID 29507755, 36597993]; METTL21A (BioGRID) [PMID 33961781]; METTL3 (IntAct/BioGRID) [PMID 29507755]; MFF (BioGRID) [PMID 33961781]; MFHAS1 (IntAct/BioGRID) [PMID 29513927]; MFN2 (BioGRID) [PMID 32877691]; MINDY4 (BioGRID) [PMID 29795372]; MKS1 (IntAct/BioGRID) [PMID 26638075, 33961781]; MLF1 (IntAct/BioGRID) [PMID 25036637, 33961781]; MLF2 (IntAct/BioGRID) [PMID 17353931, 25036637, 33961781]; MOB3C (BioGRID) [PMID 37536630]; MOS (IntAct) [PMID 25036637]; MRTFA (BioGRID) [PMID 33961781].
BAG2 interacts with MRTFB (BioGRID) [PMID 33961781]; MTCH2 (BioGRID) [PMID 32877691]; MTMR6 (BioGRID) [PMID 33961781]; MTO1 (BioGRID) [PMID 33961781]; MYC (BioGRID) [PMID 29467282, 35013218, 36424410]; MYCN (BioGRID) [PMID 35013218]; MYLK2 (IntAct/BioGRID) [PMID 31980649]; MYO10 (BioGRID) [PMID 36861887]; NANOG (BioGRID) [PMID 26687479]; NAT10 (IntAct) [PMID 25036637]; NBEAL2 (IntAct) [PMID 29187380]; NCAPD3 (IntAct) [PMID 29028794]; NCBP2 (IntAct) [PMID 32960270]; NCL (IntAct) [PMID 18457437]; NCOA2 (BioGRID) [PMID 33961781]; NCOA6 (BioGRID) [PMID 33961781]; NCOR1 (BioGRID) [PMID 33961781]; NEDD1 (BioGRID) [PMID 33961781]; NEK4 (IntAct/BioGRID) [PMID 25798074]; NFKBIB (IntAct) [PMID 14743216]; NFKBIE (IntAct) [PMID 14743216]; NFRKB (BioGRID) [PMID 33961781]; NFYC (BioGRID) [PMID 33961781]; NINL (BioGRID) [PMID 26485645]; NLRP5 (IntAct/BioGRID) [PMID 26496610].
BAG2 interacts with NME2 (BioGRID) [PMID 31980649]; NOS2 (BioGRID) [PMID 23438482]; NOTCH3 (BioGRID) [PMID 25356737]; NPAS1 (BioGRID) [PMID 33961781]; NPHP1 (IntAct/BioGRID) [PMID 26638075]; NPHP4 (IntAct/BioGRID) [PMID 26638075, 33961781]; NPM1 (BioGRID) [PMID 23402259]; NR2C2 (BioGRID) [PMID 30463901]; NR2F2 (BioGRID) [PMID 33961781]; NR3C1 (BioGRID) [PMID 33961781]; NTRK1 (IntAct/BioGRID) [PMID 35384245]; NUDC (IntAct) [PMID 25036637]; NUDCD3 (IntAct) [PMID 25036637]; OBI1 (BioGRID) [PMID 33961781]; OBSL1 (BioGRID) [PMID 24711643]; OFD1 (IntAct/BioGRID) [PMID 26496610]; OTUB1 (IntAct/BioGRID) [PMID 26752685]; OTUD4 (BioGRID) [PMID 33961781]; OTUD5 (BioGRID) [PMID 33961781]; OXSR1 (BioGRID) [PMID 33961781]; PALD1 (BioGRID) [PMID 33961781]; PALLD (BioGRID) [PMID 33961781]; PAN2 (BioGRID) [PMID 23398456]; PAPOLA (BioGRID) [PMID 33961781]; PCCA (IntAct) [PMID 18457437].
BAG2 interacts with PDLIM5 (BioGRID) [PMID 33961781]; PDPK1 (BioGRID) [PMID 33961781]; PEX1 (BioGRID) [PMID 33961781]; PHACTR4 (BioGRID) [PMID 33961781]; PHC1 (BioGRID) [PMID 33961781]; PHC3 (BioGRID) [PMID 33961781]; PHF12 (BioGRID) [PMID 26841866]; PHLPP1 (IntAct/BioGRID) [PMID 27880917]; PI4K2B (BioGRID) [PMID 33961781]; PICALM (BioGRID) [PMID 33961781]; PIK3C2A (BioGRID) [PMID 33961781]; PINK1 (BioGRID) [PMID 24383081, 24513209]; PIWIL1 (IntAct/BioGRID) [PMID 24981860]; PLD2 (BioGRID) [PMID 33961781]; PLEKHA4 (BioGRID) [PMID 31091453]; POC1B (IntAct/BioGRID) [PMID 26638075]; POC5 (BioGRID) [PMID 33961781]; POLD1 (BioGRID) [PMID 33961781]; POLE (BioGRID) [PMID 33961781]; POLG (BioGRID) [PMID 33961781]; POLR2C (BioGRID) [PMID 34079125]; POT1 (BioGRID) [PMID 33961781]; POU2F1 (BioGRID) [PMID 33961781]; POU5F1 (BioGRID) [PMID 26687479]; PPARG (BioGRID) [PMID 30699358].
BAG2 interacts with PPEF1 (IntAct/BioGRID) [PMID 28330616]; PPIE (BioGRID) [PMID 33961781]; PPIH (IntAct/BioGRID) [PMID 22365833]; PPIP5K2 (BioGRID) [PMID 33961781]; PPP1CC (BioGRID) [PMID 30344098]; PPP1R12A (BioGRID) [PMID 33961781]; PPP1R13B (BioGRID) [PMID 33961781]; PPP1R13L (BioGRID) [PMID 33961781]; PPP2R2B (IntAct/BioGRID) [PMID 19156129]; PPP2R2C (IntAct/BioGRID) [PMID 19156129, 28330616]; PPP2R2D (IntAct/BioGRID) [PMID 19156129, 28330616]; PPP2R5D (BioGRID) [PMID 33961781]; PPP5C (IntAct/BioGRID) [PMID 28330616]; PRAME (BioGRID) [PMID 22912744]; PRC1 (BioGRID) [PMID 31586073]; PRKACA (IntAct) [PMID 35167623]; PRKCB (IntAct/BioGRID) [PMID 31980649]; PRKCG (IntAct/BioGRID) [PMID 31980649]; PRKCI (IntAct/BioGRID) [PMID 31980649]; PRKCZ (IntAct/BioGRID) [PMID 29491746, 31980649]; PRKN (IntAct/BioGRID) [PMID 24244333, 25959826, 32929329, 35256949, 35509820]; PRPF8 (BioGRID) [PMID 28515276, 34079125]; PRR14L (BioGRID) [PMID 33961781]; PRRC2C (BioGRID) [PMID 33961781]; PSEN1 (IntAct/BioGRID) [PMID 25959826].
BAG2 interacts with PSMC4 (IntAct/BioGRID) [PMID 17353931]; PSMD14 (BioGRID) [PMID 35530310]; PSMD2 (IntAct) [PMID 25036637]; PSMD6 (IntAct) [PMID 17353931]; PTBP3 (BioGRID) [PMID 33961781]; PTEN (BioGRID) [PMID 32249768]; PTGES3L-AARSD1 (IntAct) [PMID 25036637]; PTK2 (BioGRID) [PMID 33961781]; PTP4A3 (IntAct) [PMID 17353931]; PTPN18 (IntAct/BioGRID) [PMID 27880917]; PTPN23 (BioGRID) [PMID 33961781]; PUM1 (BioGRID) [PMID 33961781]; PXN (BioGRID) [PMID 34079125]; QARS1 (IntAct) [PMID 18457437]; QKI (BioGRID) [PMID 25852190, 33961781]; QRICH1 (BioGRID) [PMID 33961781]; QSER1 (BioGRID) [PMID 33961781]; R3HDM1 (BioGRID) [PMID 33961781]; RAD18 (BioGRID) [PMID 33961781]; RAF1 (IntAct/BioGRID) [PMID 25036637, 31980649, 37045861]; RAPGEF6 (BioGRID) [PMID 33961781]; RARA (BioGRID) [PMID 23402259]; RASAL2 (BioGRID) [PMID 33961781]; RAVER1 (BioGRID) [PMID 33961781]; RAVER2 (BioGRID) [PMID 33961781].
BAG2 interacts with RBM15 (BioGRID) [PMID 33961781]; RBM25 (BioGRID) [PMID 33961781]; RBM27 (BioGRID) [PMID 33961781]; RBM33 (BioGRID) [PMID 33961781]; RBX1 (BioGRID) [PMID 30349055]; RC3H1 (BioGRID) [PMID 32460013]; RC3H2 (BioGRID) [PMID 30209976]; REC8 (IntAct/BioGRID) [PMID 24981860, 25036637]; RECQL4 (BioGRID) [PMID 29229926, 33961781]; REL (BioGRID) [PMID 33961781]; RELA (IntAct/BioGRID) [PMID 14743216, 33961781]; RFX1 (BioGRID) [PMID 33961781]; RICTOR (BioGRID) [PMID 33961781]; RIPK1 (IntAct/BioGRID) [PMID 31980649]; RIPK4 (IntAct/BioGRID) [PMID 26972000]; RMC1 (IntAct/BioGRID) [PMID 33144569]; RMND5A (BioGRID) [PMID 29911972]; RNF214 (BioGRID) [PMID 33961781]; RNF31 (BioGRID) [PMID 27545878]; RNF43 (BioGRID) [PMID 35676246]; RPA1 (BioGRID) [PMID 24332808]; RPA2 (BioGRID) [PMID 24332808]; RPA3 (BioGRID) [PMID 24332808]; RPAP1 (BioGRID) [PMID 33961781]; RPL10 (IntAct) [PMID 18457437].
BAG2 interacts with RPRD1B (BioGRID) [PMID 33961781]; RPRD2 (BioGRID) [PMID 33961781]; RPS13 (IntAct) [PMID 18457437]; RPS16 (IntAct) [PMID 18457437]; RPS18 (IntAct) [PMID 18457437]; RPS23 (IntAct) [PMID 18457437]; RPS27A (IntAct) [PMID 18457437]; RPS6KA3 (IntAct/BioGRID) [PMID 31980649]; RPS6KB2 (BioGRID) [PMID 25324306]; RPS8 (IntAct) [PMID 18457437]; RPTOR (BioGRID) [PMID 33961781]; RREB1 (BioGRID) [PMID 33961781]; RRM2 (BioGRID) [PMID 33961781]; RRM2B (BioGRID) [PMID 33961781]; RTF1 (BioGRID) [PMID 33961781]; SALL2 (BioGRID) [PMID 33961781]; SCYL2 (BioGRID) [PMID 33961781]; SEM1 (IntAct/BioGRID) [PMID 24811749]; SETD1A (BioGRID) [PMID 33961781]; SF1 (BioGRID) [PMID 33961781]; SF3A1 (BioGRID) [PMID 33961781]; SF3A2 (BioGRID) [PMID 33961781]; SF3A3 (BioGRID) [PMID 33961781]; SGTA (IntAct/BioGRID) [PMID 25036637]; SH3BGRL (IntAct/BioGRID) [PMID 31980649].
BAG2 interacts with SHARPIN (BioGRID) [PMID 28775156]; SHKBP1 (BioGRID) [PMID 33961781]; SHLD3 (IntAct) [PMID 29656893]; SHROOM1 (BioGRID) [PMID 33961781]; SIK2 (IntAct/BioGRID) [PMID 25852190]; SIM2 (IntAct) [PMID 25036637]; SKA1 (BioGRID) [PMID 33961781]; SKA3 (BioGRID) [PMID 33961781]; SLAIN1 (BioGRID) [PMID 33961781]; SLC15A4 (IntAct) [PMID 32433612]; SLC16A11 (IntAct) [PMID 28666119]; SLC5A5 (BioGRID) [PMID 31672844]; SLFN5 (BioGRID) [PMID 33961781]; SLK (BioGRID) [PMID 33961781]; SLU7 (IntAct/BioGRID) [PMID 22365833]; SMAP1 (BioGRID) [PMID 33961781]; SMAP2 (BioGRID) [PMID 33961781]; SMARCD2 (IntAct) [PMID 25036637]; SMG8 (BioGRID) [PMID 33961781]; SNAI1 (BioGRID) [PMID 29331416]; SNW1 (BioGRID) [PMID 33961781]; SNX1 (BioGRID) [PMID 33961781]; SOCS1 (IntAct/BioGRID) [PMID 31980649]; SOX2 (IntAct/BioGRID) [PMID 23667531, 34732716]; SP1 (BioGRID) [PMID 33961781].
BAG2 interacts with SP110 (BioGRID) [PMID 31753913]; SPEN (BioGRID) [PMID 33961781]; SPG11 (BioGRID) [PMID 33961781]; SPHK1 (IntAct) [PMID 25216046]; SPINDOC (BioGRID) [PMID 33961781]; SRP54 (BioGRID) [PMID 33961781]; SRRM2 (BioGRID) [PMID 16159877]; STAM (BioGRID) [PMID 33961781]; STIL (IntAct/BioGRID) [PMID 26638075, 33961781]; STIP1 (IntAct/BioGRID) [PMID 25036637, 33239621]; STK33 (BioGRID) [PMID 22451720]; STK40 (BioGRID) [PMID 28089446]; STRN (IntAct/BioGRID) [PMID 26496610]; STUB1 (IntAct/BioGRID) [PMID 16169850, 16207813, 24981860, 25036637, 33961781, 33987175]; STXBP2 (IntAct/BioGRID) [PMID 25036637, 33961781]; SUPT6H (BioGRID) [PMID 33961781]; SYAP1 (BioGRID) [PMID 33961781]; SYNCRIP (IntAct) [PMID 18457437]; TAB1 (IntAct/BioGRID) [PMID 25036637, 33961781]; TAB2 (IntAct/BioGRID) [PMID 14743216, 33961781]; TACC3 (BioGRID) [PMID 33961781]; TAF2 (BioGRID) [PMID 33961781]; TANGO6 (BioGRID) [PMID 33961781]; TARDBP (BioGRID) [PMID 20020773]; TBC1D23 (BioGRID) [PMID 33961781].
BAG2 interacts with TBCD (BioGRID) [PMID 33961781]; TBCE (BioGRID) [PMID 33961781]; TBL1X (BioGRID) [PMID 33961781]; TBL1XR1 (BioGRID) [PMID 33961781]; TBL3 (BioGRID) [PMID 33961781]; TCF20 (BioGRID) [PMID 33961781]; TDRD3 (BioGRID) [PMID 29395067]; TEP1 (BioGRID) [PMID 33961781]; TET3 (IntAct) [PMID 25036637]; TFEB (IntAct/BioGRID) [PMID 26496610]; TFRC (BioGRID) [PMID 34709727]; TGFB1 (BioGRID) [PMID 27684187]; TIPARP (BioGRID) [PMID 35439318]; TLE2 (BioGRID) [PMID 33961781]; TLE4 (BioGRID) [PMID 33961781]; TLN1 (BioGRID) [PMID 33961781]; TMF1 (BioGRID) [PMID 33961781]; TMPRSS2 (BioGRID) [PMID 34709727]; TNFRSF1A (IntAct) [PMID 14743216]; TNFRSF1B (IntAct) [PMID 14743216]; TNIK (BioGRID) [PMID 33961781]; TNIP2 (BioGRID) [PMID 27609421]; TOMM40 (IntAct/BioGRID) [PMID 26496610]; TP53 (IntAct/BioGRID) [PMID 22653443, 23443559, 25144556, 27807478, 34591612, 35140242]; TP53BP2 (BioGRID) [PMID 33961781].
BAG2 interacts with TPX2 (BioGRID) [PMID 33961781]; TRAF1 (IntAct) [PMID 14743216]; TRAF2 (IntAct) [PMID 14743216]; TRAF6 (IntAct) [PMID 17353931]; TRAF7 (BioGRID) [PMID 33961781]; TRIM11 (BioGRID) [PMID 34767673]; TRIM25 (BioGRID) [PMID 29117863]; TRIM32 (BioGRID) [PMID 33961781]; TRIM33 (BioGRID) [PMID 31753913]; TRIM37 (BioGRID) [PMID 33194618]; TRIM66 (BioGRID) [PMID 31753913]; TRIM67 (BioGRID) [PMID 36215168]; TTC1 (IntAct/BioGRID) [PMID 25036637, 33961781]; TTF2 (BioGRID) [PMID 33961781]; TUBA1A (IntAct/BioGRID) [PMID 27291054, 29568061, 33961781]; TUBA1B (IntAct) [PMID 18457437]; TUBA1C (BioGRID) [PMID 33961781]; TUBB (IntAct) [PMID 18457437]; TUBB3 (IntAct) [PMID 27291054]; TUBG1 (IntAct/BioGRID) [PMID 23443559, 26496610, 29568061]; TUBGCP2 (BioGRID) [PMID 23443559]; TUBGCP3 (IntAct/BioGRID) [PMID 24981860]; TUBGCP6 (BioGRID) [PMID 33961781]; TUT4 (BioGRID) [PMID 33961781]; TXNRD3 (BioGRID) [PMID 33961781].
BAG2 interacts with TYK2 (IntAct/BioGRID) [PMID 25852190]; UBA52 (IntAct) [PMID 18457437]; UBAP2 (BioGRID) [PMID 33961781]; UBB (IntAct) [PMID 18457437]; UBC (IntAct/BioGRID) [PMID 16196087, 18457437]; UBE2L6 (BioGRID) [PMID 27684187]; UBE2M (BioGRID) [PMID 33961781]; UBN2 (BioGRID) [PMID 33961781]; UFL1 (BioGRID) [PMID 32807901]; URGCP (BioGRID) [PMID 33961781]; USP49 (BioGRID) [PMID 35367823]; VASP (BioGRID) [PMID 33961781]; VCP (BioGRID) [PMID 23383273]; VIRMA (BioGRID) [PMID 29507755]; VPS13B (BioGRID) [PMID 33961781]; VPS13C (BioGRID) [PMID 33961781]; VPS13D (BioGRID) [PMID 33961781]; VPS72 (BioGRID) [PMID 33961781]; VWA5B2 (BioGRID) [PMID 33961781]; WASHC4 (BioGRID) [PMID 33961781]; WDHD1 (BioGRID) [PMID 33961781]; WDR62 (IntAct/BioGRID) [PMID 26496610]; WDR76 (BioGRID) [PMID 25817432]; WDR77 (IntAct/BioGRID) [PMID 22365833]; WDR83 (IntAct/BioGRID) [PMID 22365833].
BAG2 interacts with WIZ (BioGRID) [PMID 33961781]; WNK1 (BioGRID) [PMID 33961781]; WNK3 (BioGRID) [PMID 33961781]; WWOX (BioGRID) [PMID 30619736]; WWP2 (BioGRID) [PMID 31048545]; XAB2 (BioGRID) [PMID 33961781]; XRCC5 (IntAct) [PMID 18457437]; XRCC6 (IntAct/BioGRID) [PMID 26496610]; YAP1 (BioGRID) [PMID 33961781]; YEATS2 (BioGRID) [PMID 33961781]; YY1 (BioGRID) [PMID 33961781]; ZBTB38 (BioGRID) [PMID 29490077]; ZNF143 (BioGRID) [PMID 33961781]; ZNF195 (BioGRID) [PMID 33961781]; ZNF318 (BioGRID) [PMID 33961781]; ZNF503 (BioGRID) [PMID 33961781]; ZNF598 (BioGRID) [PMID 33961781]; ZNF609 (BioGRID) [PMID 33961781]; ZNF703 (BioGRID) [PMID 33961781]; ZNFX1 (BioGRID) [PMID 33961781]; ZRANB1 (BioGRID) [PMID 35944360].